# Hyperplasia of midface

Organism: Homo sapiens
Source: Human Phenotype Ontology gene annotations

Abnormally anterior positioning of the infraorbital and perialar regions, or increased convexity of the face, or increased nasolabial angle. The midface includes the maxilla, the cheeks, the zygomas, and the infraorbital and perialar regions of the face

Genes with this phenotype in their diseases (6):
- STRADA (STE20 related adaptor alpha): polyhydramnios, megalencephaly, and symptomatic epilepsy (OMIM:611087, 16/16)
- SPART (spartin): Troyer syndrome (OMIM:275900)
- COL9A1 (collagen type IX alpha 1 chain): Stickler syndrome, type 4 (OMIM:614134, 1/3)
- NSMCE2 (NSE2 SUMO ligase component of SMC5/6 complex): Seckel syndrome 10 (OMIM:617253, 2/2)
- IRX5 (iroquois homeobox 5): craniofacial dysplasia - osteopenia syndrome (OMIM:611174, 2/2)
- NAV3 (neuron navigator 3): neurodevelopmental disorder with poor or absent speech, dysmorphic facies, and behavioral abnormalities (OMIM:621182, 3/3)

Identifier: HP:0012371
Synonyms: Midface hyperplasia; Midfacial excess; Midfacial prominence
Parent terms: is a Abnormal midface morphology
